Gene group: MicroRNA MIR1972 family (MIR1972)
Species: Homo sapiens
Database: HGNC gene groups
Identifier: HGNC group 1865
Parent terms: subgroup of MicroRNAs (MIR)

Members (3):
- MIR1972-1 (microRNA 1972-1)
- MIR1972-2 (microRNA 1972-2)
- MIR5708 (microRNA 5708)
